Organism: Caenorhabditis elegans
Source: WormBase phenotype annotations

Genes whose perturbation gives this phenotype (132):
- 21ur-14100 (ncRNA): (allele) WBPaper00043908
- 21ur-2262 (ncRNA): (allele) WBPaper00043908
- 21ur-4260 (ncRNA): (allele) WBPaper00043908
- 21ur-4646 (ncRNA): (allele) WBPaper00043908
- 21ur-5158 (ncRNA): (allele) WBPaper00043908
- 21ur-7268 (ncRNA): (allele) WBPaper00043908
- 21ur-8078 (ncRNA): (allele) WBPaper00043908
- acc-4 (Acetylcholine-gated ion channel acc-4;Ligand-Gated ion Channel): (allele) WBPaper00043908
- acr-18 (AcetylCholine Receptor): (allele) WBPaper00043908
- acr-19 (AcetylCholine Receptor): (allele) WBPaper00043908
- apb-1 (AP complex subunit beta): (allele) WBPaper00043908
- asp-9 (Peptidase A1 domain-containing protein): (allele) WBPaper00043908
- C27H5.10 (ncRNA): (allele) WBPaper00043908
- C27H5.9 (ncRNA): (allele) WBPaper00043908
- C38D9.2 (RING-type domain-containing protein): (allele) WBPaper00043908
- daf-3 (Smad protein daf-3): (allele) WBPaper00043908
- dat-1 (Sodium-dependent dopamine transporter): (allele) WBPaper00043908
- del-1 (Amiloride-sensitive sodium channel subunit alpha;Degenerin del-1): (allele) WBPaper00043908
- del-9 (DEgenerin Like): (allele) WBPaper00043908
- delm-1 (DEgenerin Linked to Mechanosensation): (allele) WBPaper00043908
- dop-4 (Dopamine receptor 4): (allele) WBPaper00043908
- dpy-20 (Protein dumpy-20): (allele) WBPaper00043908
- eat-16 (RGS domain-containing protein;Regulator of G-protein signaling 7): (allele) WBPaper00043908
- egl-12: (allele) WBPaper00043908
- egl-17 (uncharacterized protein): (allele) WBPaper00043908
- egl-18 (Putative transcription factor egl-18): (allele) WBPaper00043908
- egl-19 (Voltage-dependent L-type calcium channel subunit alpha): (allele) WBPaper00043908
- egl-20 (Protein Wnt): (allele) WBPaper00043908
- egl-23 (Potassium channel domain-containing protein): (allele) WBPaper00043908
- egl-27 (Egg-laying defective protein 27;GATA-type domain-containing protein): (allele) WBPaper00043908
- egl-28: (allele) WBPaper00043908
- egl-31: (allele) WBPaper00043908
- egl-40: (allele) WBPaper00043908
- egl-42: (allele) WBPaper00043908
- egl-47 (putative G-protein coupled receptor egl-47): (allele) WBPaper00043908
- egl-6 (G-protein coupled receptors family 1 profile domain-containing protein): (allele) WBPaper00043908
- egl-8 (1-phosphatidylinositol 4,5-bisphosphate phosphodiesterase;1-phosphatidylinositol 4,5-bisphosphate phosphodiesterase beta egl-8;Phosphoinositide phospholipase C): (allele) WBPaper00043908
- F53F10.9: (allele) WBPaper00043908
- F55A8.7: (allele) WBPaper00043908
- flp-1 (SQPNFLRF-amide): (allele) WBPaper00043908
- flp-10 (FMRF-Like Peptide): (allele) WBPaper00043908
- flp-11 (SPLDEEDFAPESPLQ-amide): (allele) WBPaper00043908
- flp-17 (FMRF-Like Peptide): (allele) WBPaper00043908
- flp-19 (WANQVRF-amide): (allele) WBPaper00043908
- flp-20 (FMRF-Like Peptide): (allele) WBPaper00043908
- flp-25 (FMRF-Like Peptide): (allele) WBPaper00043908
- flp-28 (FMRF-Like Peptide): (allele) WBPaper00043908
- flp-3 (TPLGTMRF-amide): (allele) WBPaper00043908
- flp-6 (QQDSEVEREMM): (allele) WBPaper00043908
- flp-7 (TPMQRSSMVRF-amide 2): (allele) WBPaper00043908
- flp-9 (KPSFVRF-amide 2): (allele) WBPaper00043908
- flr-1 (amiloride-sensitive sodium channel family protein): (allele) WBPaper00043908
- gar-2 (G-protein coupled receptors family 1 profile domain-containing protein;Muscarinic acetylcholine receptor gar-2): (allele) WBPaper00043908
- gld-1 (Female germline-specific tumor suppressor gld-1): (allele) WBPaper00043908
- gly-2 (Alpha-1,6-mannosylglycoprotein 6-beta-N-acetylglucosaminyltransferase): (allele) WBPaper00043908
- goa-1 (Guanine nucleotide-binding protein G(o) subunit alpha): (allele) WBPaper00043908
- gpa-16 (Guanine nucleotide-binding protein alpha-16 subunit): (allele) WBPaper00043908
- gpa-17 (G Protein, Alpha subunit): (allele) WBPaper00043908
- ins-15 (INSulin related): (allele) WBPaper00043908
- ins-16 (INSulin related): (allele) WBPaper00043908
- ins-18 (INSulin related): (allele) WBPaper00043908
- ins-2 (putative insulin-like peptide beta-type 2): (allele) WBPaper00043908
- ins-22 (putative insulin-like peptide alpha-type 2): (allele) WBPaper00043908
- ins-3 (putative insulin-like peptide beta-type 3): (allele) WBPaper00043908
- ins-31 (INSulin related): (allele) WBPaper00043908
- lev-1 (Acetylcholine receptor subunit beta-type lev-1): (allele) WBPaper00043908
- lev-8 (AcetylCholine Receptor): (allele) WBPaper00043908
- lin-39 (Homeobox protein lin-39): (allele) WBPaper00043908
- M01A10.7 (ncRNA): (allele) WBPaper00043908
- mod-5 (Transporter): (allele) WBPaper00043908
- nca-2 (Ion transport domain-containing protein): (allele) WBPaper00043908
- nlp-12 (Neuropeptide-Like Protein): (allele) WBPaper00043908
- nlp-14 (Neuropeptide-Like Protein): (allele) WBPaper00043908
- nlp-15 (Neuropeptide-Like Protein): (allele) WBPaper00043908
- nlp-17 (Neuropeptide-Like Protein): (allele) WBPaper00043908
- nlp-18 (Neuropeptide-Like Protein): (allele) WBPaper00043908
- nlp-2 (Neuropeptide-Like Protein): (allele) WBPaper00043908
- nlp-20 (Neuropeptide-Like Protein): (allele) WBPaper00043908
- nlp-3 (Neuropeptide-Like Protein): (allele) WBPaper00043908
- nlp-8 (SFDRMGGTEFGLM): (allele) WBPaper00043908
- npr-1 (Neuropeptide receptor npr-1): (allele) WBPaper00043908
- npr-10 (G-protein coupled receptors family 1 profile domain-containing protein): (allele) WBPaper00043908
- npr-12 (G-protein coupled receptors family 1 profile domain-containing protein): (allele) WBPaper00043908
- npr-20 (Thyrotropin-releasing hormone receptor): (allele) WBPaper00043908
- npr-8 (G-protein coupled receptors family 1 profile domain-containing protein;putative G-protein coupled receptor npr-8): (allele) WBPaper00043908
- npr-9 (Galanin-like G-protein coupled receptor npr-9): (allele) WBPaper00043908
- ocr-4 (Ion transport domain-containing protein): (allele) WBPaper00043908
- ocrl-1 (Rho-GAP domain-containing protein): (allele) WBPaper00043908
- octr-1 (G-protein coupled receptors family 1 profile domain-containing protein): (allele) WBPaper00043908
- odr-3 (Guanine nucleotide-binding protein alpha-17 subunit): (allele) WBPaper00043908
- osm-9 (Ion transport domain-containing protein): (allele) WBPaper00043908
- pdl-1 (Phosphodiesterase delta-like protein): (allele) WBPaper00043908
- pkc-1 (Protein kinase C;Protein kinase C-like 1B): (allele) WBPaper00043908
- pmk-1 (Mitogen-activated protein kinase pmk-1): (allele) WBPaper00043908
- sem-4 (Spalt-like protein sem-4): (allele) WBPaper00043908
- sma-2 (Dwarfin sma-2;MH2 domain-containing protein): (allele) WBPaper00043908
- sma-3 (Dwarfin sma-3): (allele) WBPaper00043908
- snf-6 (Sodium-dependent acetylcholine transporter): (allele) WBPaper00043908
- snf-8 (pseudo): (allele) WBPaper00043908
- syg-1 (Ig-like domain-containing protein;Synaptogenesis protein syg-1): (allele) WBPaper00043908
- syg-2 (Nephrin;Synaptogenesis protein syg-2): (allele) WBPaper00043908
- T01B6.1 (uncharacterized protein): (allele) WBPaper00043908
- T14B1.1 (DUF4116 domain-containing protein): (allele) WBPaper00043908
- tbh-1 (Tyramine beta-hydroxylase): (allele) WBPaper00043908
- tom-1 (Lethal giant larvae homologue 2 domain-containing protein;V-SNARE coiled-coil homology domain-containing protein): (allele) WBPaper00043908
- trp-1 (Transient receptor ion channel domain-containing protein;Transient-receptor-potential-like protein): (allele) WBPaper00043908
- trp-2 (Transient receptor ion channel domain-containing protein): (allele) WBPaper00043908
- trpa-1 (Ion transport domain-containing protein;Transient receptor potential cation channel subfamily A member 1 homolog): (allele) WBPaper00043908
- trpa-2 (Ion_trans domain-containing protein): (allele) WBPaper00043908
- tyra-2 (Tyramine receptor tyra-2): (allele) WBPaper00043908
- unc-103 (Cyclic nucleotide-binding domain-containing protein;Potassium voltage-gated channel unc-103): (allele) WBPaper00043908
- unc-108 (Ras-related protein Rab-2): (allele) WBPaper00043908
- unc-116 (Kinesin heavy chain): (allele) WBPaper00043908
- unc-18 (Acetylcholine regulator unc-18): (allele) WBPaper00043908
- unc-2 (Voltage-dependent calcium channel type A subunit alpha-1): (allele) WBPaper00043908
- unc-26 (Synaptojanin): (allele) WBPaper00043908
- unc-30 (Homeobox domain-containing protein;Homeobox protein unc-30): (allele) WBPaper00043908
- unc-40 (Netrin receptor unc-40): (allele) WBPaper00043908
- unc-42 (Homeobox protein unc-42): (allele) WBPaper00043908
- unc-60 (Actin-depolymerizing factor 2): (allele) WBPaper00043908
- unc-68 (Ryanodine receptor): (allele) WBPaper00043908
- unc-69 (Short coiled-coil protein;Short coiled-coil protein homolog): (allele) WBPaper00043908
- unc-7 (Innexin;Innexin unc-7): (allele) WBPaper00043908
- unc-75 (RRM domain-containing protein): (allele) WBPaper00043908
- unc-77 (Sodium leak channel NALCN): (allele) WBPaper00043908
- unc-79 (Uncoordinated protein 79): (allele) WBPaper00043908
- unc-8 (Degenerin unc-8): (allele) WBPaper00043908
- unc-80 (Protein unc-80): (allele) WBPaper00043908
- unc-89 (Muscle M-line assembly protein unc-89): (allele) WBPaper00043908
- unc-9 (Innexin;Innexin unc-9): (allele) WBPaper00043908
- unc-98 (Zinc finger protein unc-98): (allele) WBPaper00043908
- W07E11.1 (glutamate synthase (NADH)): (allele) WBPaper00043908

Phenotype: body posture amplitude decreased
Animals exhibit variations in body posture caused by a decrease in the extent of displacement measured from the mean position to an extreme position compared to control animals.
Identifier: WBPhenotype:0002292
Parent terms: is a body posture amplitude variant
